Structure: cerebellum interpositus nucleus
Species: Mus musculus
Database: Alliance of Genome Resources curated wild-type expression
Identifier: EMAPA:37819
Parent terms: is a deep cerebellar nucleus
Child terms with annotated genes: cerebellum globose nucleus (1)
Aspect: anatomical structure

Genes expressed here (10):
- Map2 (microtubule-associated protein 2): (TS28, immunohistochemistry) PMID:28912684
- Smarcd3 (SWI/SNF related BAF chromatin remodeling complex subunit D3): (TS28, RNA in situ) PMID:14701856
- Pou3f1 (POU domain, class 3, transcription factor 1): (TS28, immunohistochemistry) PMID:35935334
- Tfap2a (transcription factor AP-2, alpha): (TS28, immunohistochemistry) PMID:28912684
- Irx3 (Iroquois related homeobox 3): (TS28, immunohistochemistry) PMID:35935334
- Klc3 (kinesin light chain 3): (TS28, immunohistochemistry) PMID:21592321
- Gad1 (glutamate decarboxylase 1): (TS28, immunohistochemistry) PMID:28912684
- Flt3 (FMS-like tyrosine kinase 3): (TS28, RNA in situ) PMID:7917833
- Igsf21 (immunoglobulin superfamily, member 21): (TS28, knock-in reporter) PMID:28864826
- Pou3f2 (POU domain, class 3, transcription factor 2): (TS28, immunohistochemistry) PMID:35935334

Further genes annotated to more specific terms (1):
Pcdh10
